intracellular protein transmembrane transport
Xenopus tropicalis, Gene Ontology annotations

The directed movement of proteins in a cell, from one side of a membrane to another by means of some agent such as a transporter or pore.

Identifier: GO:0065002
Synonyms: intracellular membrane translocation of a protein; intracellular protein membrane transport; intracellular protein transport across a membrane
Parent terms: is a intracellular protein transport; is a protein transmembrane transport
Child terms with annotated genes: SRP-dependent cotranslational protein targeting to membrane, translocation (6); protein import into peroxisome matrix, translocation (2); post-translational protein targeting to membrane, translocation (3); protein transmembrane import into intracellular organelle (31)
Aspect: biological process
Evidence codes: IBA biological aspect of ancestor; ISS sequence or structural similarity

Genes annotated directly (2):
- c2cd5 (C2 calcium-dependent domain containing 5): acts upstream of or within, ISS | involved in, IBA
- rtn2 (reticulon 2): acts upstream of or within, ISS

Further genes annotated to more specific terms (38):
dnajc15, dnajc19, dnlz, grpel1, grpel2, lonp2, pam16, pex1, pex10, pex12, pex13, pex14, pex2, pex26, pex5, pex5l, pex6, pex7, romo1, sec61a1, sec61b, sec62, srp14, srp54, timm17a,
timm17b, timm21, timm23, timm44, timm50, tomm20, tomm22, tomm40, tomm40l, tomm7, tomm70, tram1, tram2
